Organism: Homo sapiens
Source: ChEA3 tissue library, fibroblast
Content: genes co-expressed with the factor in samples of this tissue

Co-expressed genes (300):
AC000367.1, RSKR, MIX23, BTBD7P1, SPATA4, MOGAT3, CD226, CTD-2299E8.1, SPATA17, RP11-44M6.3, NOG, KLHL30, ZNF280B, STK31, ZNG1E, ZBTB20, U2AF1L4, ITPRIPL1, RNF122, RP11-154D6.2, PLD5, ZC2HC1C, CACNA1A, LRRC4C, ZDHHC15,
PER2, LIPH, HTATSF1P1, ZNF397, OR7E126P, TNFRSF25, GJD2, EEF1A1P31, MRPS23, ZNF268, ARHGEF26, RP11-111M22.2, RSRC1, STRIP2, SLITRK4, LYPD4, GDPGP1, GCNT3, SLC26A4, MEMO1, XKR4, DR1, RGS9, RP1-34L19.1, TTC39C,
TSLIG1, RP11-334E6.2, RP3-455H14.1, PTAFR, AMER3, SLC35F1, FGF12, CACNA1D, FAM184B, RBM22P2, GPR83, MARVELD3, SHROOM1, SLC30A7, PDE11A, KSR2, KHDRBS2, LLNLF-187D8.1, IL5RA, PRCP, ZNF891, RP5-994D16.11, SCN2B, ERBB3, RBFOX3,
HDHD3, BROX, ARID3A, HOMER2, ACSL6, LANCL3, TRIM72, TIPE1, RP11-286N22.8, HNRNPA1P40, CFAP157, HNRNPA1P54, FBXL17, RPSAP48, ELAVL4, COA6, CADPS, CCNC, PIGX, TMEM68, SCYL3, FILIP1, DNASE1, LIN52, ZNF333,
COMMD4, STXBP4, ADNP, EFCAB11, PAX1, ZNF570, RP11-503N18.5, KBTBD7, NKX3-1, EYA1, EFR3B, CCNL1, ZNF557, SULT1A1, MYH7B, RAB12, CDC42SE2, HNRNPA1P53, PPIL6, TMBIM4, MIA2, GPLD1, SLC41A2, C16orf54, C10orf67,
SLC36A2, OR8B7P, HNRNPKP5, PDZD7, RAB2B, ZNF320, METTL2A, DPP6, ZNF385D, CNKSR2, PPM1N, KCNMB1, STAG2, SLC3A1, DRD2, BPNT1, CACNA1E, DAAM1, CHST6, DCLRE1C, PIAS2, NMD3, KXD1, TMEM106B, FCGR2A,
CRPPA, TMEM144, CNOT6L, HIF3A, PLEKHA3, ZNF546, ZSWIM1, TIMM50, METTL16, RRN3P3, BCDIN3D, RO60, PLAG1, COL19A1, PPP3CA, RP11-480O10.2, CEP41, MS4A10, FFAR2, BMPR1B, SHOX, ZNF578, UBBP3, NPAS3, RP11-215A21.2,
CTD-2013N17.1, KIAA1210, KLLN, ZNF527, EFNA5, RP11-38O23.4, LRRC37A, PCDHB1, AP3B2, MACC1, NOX4, AC091493.1, ACVR2A, GPALPP1, RP4-569D19.5, VRK3, PCDHA5, CARD8, MTHFD2P1, SLITRK5, RHD, RAD52, CSMD1, SP110, RPL18AP16,
LGI1, DCUN1D3, ATP5PBP2, RP11-24B13.2, SCUBE1, RHOXF2B, KCNJ3, RP11-163G10.2, TNRC6B, PGBD4, RP11-451G4.2, CNR2, HNRNPA1P66, HSPA8P20, KLHL33, TBC1D7, EMX2, FAM124A, MTRNR2L13, RP11-820K3.2, EEF1GP8, SUZ12P1, RPL12P40, LMO3, SNAPC3,
SERTAD4BP, SPINT2, POMC, CAPZA2, RPL12P43, TRIM41, SIX6, RIC3, LA16C-3G11.7, GABBR2, RP11-160C18.2, NOCT, MTND5P19, AC004159.1, RPL7AP73, FAM76A, HMGN1P14, KLHL34, WWP1P1, FPGT-TNNI3K, SLC29A4, HSPA8P11, KRT18P46, SYT14, USF1,
TUBE1, SLC17A8, GRIN2A, RP11-93O17.2, ATP5F1AP3, MPZL3, PPARA, GFOD1, NEK5, GABRD, RPGRIP1L, ZNF26, CASZ1, SLC25A48, DDX52, LHX3, RP11-39C10.1, HEPACAM, ANO5, LPIN3, SFI1, FAM234B, ZNF70, SUB1, GPR35,
MEIOC, ACTG1P21, CDKL1, SIX3, RYR3, RP11-3L10.3, RPL7P26, FOXP2, CELF4, TNIP3, CCR4, RP11-123C21.2, CT55, SAMD3, PCDH17, BACH2, ZYG11A, SAMD12, DMRTA2, CELF3, ZBTB25, PPARG, METTL5, DPY30, PEAK3

Transcription factor: THAP5 (THAP domain containing 5)
